# pef1

Organism: Danio rerio
Source: FishEnrichr library GO Biological Process 2018
Set type: genes annotated to a Gene Ontology biological process

Genes (53):
alx1, cax1, chd7, col18a1a, ctr9, dhrs9, dlx2a, erbb2, erbb3b, foxc1a, foxc1b, foxd3, foxi1, klhl12, lbh, lef1, leo1, lrp5, mmp17b, nrg1, nrg2a, nrp1a, nusap1, olfm2a, ovol1a,
pak1, pax3a, pbx4, pdgfra, pdgfrb, polr1a, rab11fip2, rax, sema3aa, sema3ab, sema3b, sema3fa, sema3fb, sema3ga, sema3gb, sema4ab, sema4ba, sema4bb, sema5ba, sema5bb, sema6d, si:ch211-129c21, sox8a, sox8b, tfap2a,
tfap2c, wtip, zeb2b
